Phenotype: resistance to chemicals: decreased (copper(II) sulfate)
Species: Saccharomyces cerevisiae S288C
Database: Saccharomyces Genome Database phenotype annotations
Parent terms: is a resistance to chemicals: decreased

Genes whose perturbation gives this phenotype (15):
- VAC7 (Vac7p): null, large-scale survey PMID:10407277
- BIT61 (Bit61p): null, large-scale survey PMID:10407277
- BOS1 (Bos1p): null, classical genetics PMID:18724936
- IKS1 (protein kinase IKS1): null, large-scale survey PMID:10407277
- GOS1 (Gos1p): null, classical genetics PMID:18724936
- GET1 (GET complex subunit GET1): null, classical genetics PMID:18724936
- SEC22 (SNAP receptor SEC22): null, classical genetics PMID:18724936
- VPS64 (Vps64p): null, classical genetics PMID:18724936
- PEP12 (SNAP receptor PEP12): null, classical genetics PMID:18724936
- YHC3 (amino acid transporter YHC3): null, large-scale survey PMID:10407277
- TLG2 (t-SNARE syntaxin TLG2): null, classical genetics PMID:18724936
- BUD28 (Dubious open reading frame; unlikely to encode a functional protein, based on available experimental and comparative sequence data; not conserved in closely related Saccharomyces species; 98% of ORF overlaps the verified gene RPL22A; diploid mutant displays a weak budding pattern phenotype in a systematic assay): null, homozygous diploid, systematic mutation set PMID:24360837
- TOS1 (Tos1p): null, large-scale survey PMID:10407277
- GET2 (GET complex subunit GET2): null, classical genetics PMID:18724936
- GET3 (guanine nucleotide exchange factor GET3): null, classical genetics PMID:18724936
